CMC1 (Saccharomyces cerevisiae): relations recorded in curated interaction databases

CMC1 interacts with CCR4 (BioGRID) [PMID 29158339]; CMC2 (BioGRID) [PMID 20220131]; NAB2 (BioGRID) [PMID 19840948]; SSA1 (IntAct) [PMID 19536198].